Organism: Xenopus laevis
Source: Gene Ontology annotations
Aspect: biological process
Evidence codes: IEA electronic annotation

Genes annotated directly (2):
- slc18a3.L (solute carrier family 18 (vesicular acetylcholine transporter), member 3 L homeolog): acts upstream of or within, IEA
- slc18a3.S (solute carrier family 18 (vesicular acetylcholine transporter), member 3 S homeolog): acts upstream of or within, IEA

GO term: obsolete serotonin transport
OBSOLETE. The directed movement of serotonin into, out of or within a cell, or between cells, by means of some agent such as a transporter or pore. Serotonin (5-hydroxytryptamine) is a monoamine neurotransmitter occurring in the peripheral and central nervous systems.
Identifier: GO:0006837
